Organism: Dictyostelium discoideum
Source: Gene Ontology annotations
Aspect: molecular function
Evidence codes: IBA biological aspect of ancestor; IEA electronic annotation; ISS sequence or structural similarity

Genes annotated directly (1):
- glyS: enables, IEA; ISS; IBA

GO term: glycine-tRNA ligase activity
Catalysis of the reaction: ATP + glycine + tRNA(Gly) = AMP + diphosphate + glycyl-tRNA(Gly).
Identifier: GO:0004820
Synonyms: glycyl-tRNA synthetase activity
Parent terms: is a aminoacyl-tRNA ligase activity
